Organism: Homo sapiens
Source: Gene Ontology annotations
Aspect: biological process
Further genes annotated only to more specific terms: 302
Evidence codes: IBA biological aspect of ancestor; IDA direct assay; IEA electronic annotation; IMP mutant phenotype; ISS sequence or structural similarity; NAS non-traceable author statement; TAS traceable author statement

Genes annotated directly (31):
- PLB1 (phospholipase B1): involved in, IBA; IEA
- LGALS13 (galectin 13): involved in, TAS PMID:10527825
- PLA2G4C (phospholipase A2 group IVC): involved in, TAS PMID:10085124; TAS
- ALOX15B (arachidonate 15-lipoxygenase type B): involved in, IDA PMID:27435673; IEA
- PIP4P1 (phosphatidylinositol-4,5-bisphosphate 4-phosphatase 1): involved in, TAS
- PLA2G5 (phospholipase A2 group V): involved in, TAS PMID:8300559; IEA
- PLPP2: involved in, IDA PMID:16467304; IDA PMID:9705349; IEA; IBA
- LPL (lipoprotein lipase): involved in, ISS PMID:10727238
- PLPP1: involved in, IDA PMID:15461590; IDA PMID:9305923; IDA PMID:9705349; IEA; 1 more
- LPCAT4 (lysophosphatidylcholine acyltransferase 4): acts upstream of or within, IDA PMID:18458083; IMP PMID:18458083 | involved in, IEA
- TIPE3 (TNF alpha induced protein 8 like 3): involved in, TAS
- PLAA (phospholipase A2 activating protein): involved in, TAS PMID:9931468
- AGPAT1 (1-acylglycerol-3-phosphate O-acyltransferase 1): involved in, TAS PMID:9212163
- PLA2G2D (phospholipase A2 group IID): involved in, TAS PMID:10455175; IEA
- PLA2G2A (phospholipase A2 group IIA): involved in, IDA PMID:17069818; IEA
- PLCD1 (phospholipase C delta 1): involved in, TAS PMID:9588182
- PLA2G15 (phospholipase A2 group XV): involved in, TAS
- PLCB2 (phospholipase C beta 2): involved in, TAS PMID:1644792
- PLAAT4 (phospholipase A and acyltransferase 4): involved in, IDA PMID:20100577
- ANGPTL3 (angiopoietin like 3): involved in, IDA PMID:17110602
- PLAAT3 (phospholipase A and acyltransferase 3): involved in, IDA PMID:20100577; IEA
- GPX4 (glutathione peroxidase 4): involved in, TAS PMID:8039723
- CYP2W1 (cytochrome P450 family 2 subfamily W member 1): involved in, IDA PMID:22591743
- CLN8 (CLN8 transmembrane ER and ERGIC protein): involved in, IMP PMID:16086686; IBA
- AGPAT2 (1-acylglycerol-3-phosphate O-acyltransferase 2): involved in, NAS PMID:9461603
- LCAT (lecithin-cholesterol acyltransferase): involved in, IDA PMID:4335615
- PLA2G3 (phospholipase A2 group III): involved in, TAS PMID:10713052; IEA
- GDE1 (glycerophosphodiester phosphodiesterase 1): involved in, ISS; IBA
- PLPP3: involved in, IDA PMID:9305923; IDA PMID:9705349; IEA; IBA
- PLA2G2E (phospholipase A2 group IIE): involved in, TAS PMID:10681567; IEA
- ACP6 (acid phosphatase 6, lysophosphatidic): involved in, IMP PMID:10506173

Genes annotated directly: involved in, IEA (21):
AGPAT4 BLOC1S6 GDPD3 INPP5J INPP5K LPCAT1 LPCAT2 LPCAT3 MBOAT1 MBOAT2 MBOAT7 NAPEPLD OC90 PLA2G10 PLA2G12A PLA2G12B PLA2G1B PLA2G2C PLA2G2F PROCA1 TAFAZZIN

Genes annotated directly: involved in, IEA; IBA (7):
PLPPR2, PLPPR1, PLPPR3, PLPPR5, PLPPR4, PLPP5, PLPP4

GO term: phospholipid metabolic process
The chemical reactions and pathways involving phospholipids, any lipid containing phosphoric acid as a mono- or diester.
Identifier: GO:0006644
Synonyms: phospholipid metabolism
Parent terms: is a lipid metabolic process; is a organophosphate metabolic process
Child terms with annotated genes: glycerophospholipid metabolic process (290); sphinganine-1-phosphate metabolic process (1); sphingomyelin metabolic process (24); phospholipid biosynthetic process (236); phospholipid catabolic process (50); geranyl diphosphate metabolic process (3); geranylgeranyl diphosphate metabolic process (9); farnesyl diphosphate metabolic process (4); isopentenyl diphosphate metabolic process (7); dimethylallyl diphosphate metabolic process (4)
